Organism: Mus musculus
Source: Alliance of Genome Resources curated wild-type expression
Aspect: anatomical structure

Genes expressed here (9):
- Chat (choline O-acetyltransferase): (TS28, immunohistochemistry) PMID:14585981
- Phox2a (paired-like homeobox 2a): (TS27, immunohistochemistry) PMID:9374403
- Phox2b (paired-like homeobox 2b): (TS27, immunohistochemistry) PMID:9374403
- Plp1 (proteolipid protein (myelin) 1): (TS28, immunohistochemistry) PMID:12966208
- Prmt8 (protein arginine N-methyltransferase 8): (TS28, immunohistochemistry) PMID:19576965
- Prph (peripherin): (TS27, RNA in situ) PMID:9374403
- Prss12 (serine protease 12 neurotrypsin (motopsin)): (TS28, RNA in situ) PMID:10095086
- Satb1 (special AT-rich sequence binding protein 1): (TS28, RNA in situ) PMID:22623674
- Sncg (synuclein, gamma): (TS28, immunohistochemistry) PMID:14585981

Structure: trochlear nucleus
Identifier: EMAPA:35886
Parent terms: is a brainstem nucleus; part of midbrain tegmentum
